ZNF618 (zinc finger protein 618)
Homo sapiens, ChEA3 tissue library, retina

Content: genes co-expressed with the factor in samples of this tissue

Co-expressed genes (300):
MARCKSL1, ZFTA, AGPAT4, ZNF697, SMARCD1, VANGL2, TRIM45, SYNGAP1, FNBP1L, MACROH2A2, MEX3A, UBTD2, CTDSP2, TMSB15B, ZNF827, CCNL2, PBX2, WASF1, GPR161, HNRNPA0, HNRNPA1, WDR82, SPIN1, TMEM198B, PLCG1,
TRO, MAGED4, MSANTD3-TMEFF1, SCUBE3, ATXN7L2, TUBA1A, GPR173, MAML1, DNMT3B, FGFBP3, ZHX2, ERV3-1, DTX4, MAP4K4, SQLE, CPSF7, HMGB3, TUBB, NUDT11, DDX39B, RELN, SEPHS1, MAGED4B, GLI2, NAA40,
CHD4, ATAT1, CACNG4, PABPN1, ZBTB5, H2BW2, THBS3, ADGRA3, FOXN4, STMN1, XPR1, FUS, AGER, RNF44, UBE2E3, VASH2, CENPVL1, RP11-141O19.1, ANKRD50, NKAIN1, SLC35E2B, TFDP2, JMJD7-PLA2G4B, HMGCR, DCHS1,
LRRC55, HDAC2, CNIH2, ZBTB39, TMEM169, NASP, STX16-NPEPL1, RALGDS, ZNF664, TMSB15A, DYNC1I2, PAX6, TFAP2D, CXCR4, CNR1, NYNRIN, CALM2, C14orf132, TMEM218, ZC2HC1A, WDR6, CD24, TOX, AGAP6, SESTD1,
BCL7A, ZNF711, AC093838.4, CCNA1, ZNF117, GSTA4, PRSS46P, ELAVL2, RAF1, STMN2, EBF3, FAM171A1, SNCA, NCAN, CUX2, STX7, HNRNPA3, RBM17, POU2F2, LPAR2, GTF2IP1, DCX, KHNYN, TENM3, RP11-182J1.14,
RBM4B, PCDHB15, TEX14BP, RTL5, MSH5-SAPCD1, SMARCE1, MYD88, AADAT, TMEM121B, TRA2A, ZNF804A, RCBTB2, MTCL2, RIMS3, LGR5, NOVA2, RP11-326C3.16, SIX3, PCGF3, HNRNPA1L2, NSUN5P1, NPR2, TSPYL4, YPEL1, SFPQ,
TTC14, NEK3, ODF2, CLK2, CELSR2, MAT2A, GAP43, RBM5, TSTD2, HMGCS1, ZIC2, ZNF384, POU6F2, MTCYBP21, DRP2, PI4KAP2, NAALAD2, ZSCAN9, EIF4G2, ZNF311, TMTC2, NUP210P3, RBFOX2, PTMA, GFOD3P,
PHC1, IPO5P1, SLITRK5, SEPTIN3, ABCD4, SLC7A3, ZNF300, CTC-278L1.1, AGAP9, TP53I11, PDE7A, BCL9, EFNA5, MSL1, GAL3ST4, TRIM71, MTNR1A, RP11-599J14.2, HNRNPDL, RP11-248C1.3, CAVIN4, ATOH7, ZDHHC11, MEST, TRIB1,
KLF7, NHLH2, PLEKHG2, CASP2, PTF1A, RP11-293D9.2, TARDBP, FAM131B, BTF3L4, METAP1D, RP13-685P2.8, ZBTB12, DYNLT1, CYP2R1, UBE2R2, NAGK, PHTF1, MARCHF6, SUPT20H, APEX1, TEAD2, LL0XNC01-240C2.1, LMNB1, RP11-712C19.1, P2RX3,
SLC18A2, HNRNPUL2, ARGLU1, EPHA5, INTS3, ADAMTS18, EXTL2, ING4, KIAA0408, GLI1, AHSA2P, GREB1, H3-3A, EFNB3, GNG2, SLIT1, HNRNPD, NFYA, MLLT11, EFS, RAB2B, USP4, CCDC14, SMARCC1, MARCKS,
NBPF12, VSIG10L, LUC7L, GTF2IP4, RP11-551L14.8, DACH2, TRIM24, PTPRD, ZNF738, MICAL1, CCDC34, CDC16, POGZ, RNF24, SBK1, WDR48, UBP1, DMTF1, ZNF84, TEKT2, TMTC4, SCN3A, TENM4, ZRANB2, IRX2,
ACIN1, SOX11, RNF175, DCAF7, S1PR3, UBXN2B, AC069257.6, GBA1LP, CRABP1, PGM2L1, LDLRAD3, MTND6P21, HMGB1, CPAP, POU4F2, STRIP1, RFPL4B, UPF3A, DPY19L3, SVBP, MVB12B, TMEFF1, LDAH, LRRN3, NWD2
